# Viral Myocarditis

Organism: Homo sapiens
Source: miEAA, HMDD precursor

microRNAs (11):
- hsa-mir-381
- hsa-mir-208b
- hsa-mir-223
- hsa-mir-221
- hsa-mir-499a
- hsa-mir-20b
- hsa-mir-155
- hsa-mir-146b
- hsa-mir-21
- hsa-mir-208a
- hsa-mir-222
